# BB30HNC

Organism: Homo sapiens
Source: Harmonizome dataset DepMap CRISPR Gene Dependency
Set type: cell line
Association: gene-cell line associations by sensitivity of cell line to gene knockdown
Measurement: relative cell proliferation

Head and Neck Squamous Cell Carcinoma cell line (Cancer Dependency Map)

Genes (660):
CCDC179, TOPAZ1, ADGRF1, PCDH9, SULT1C3, CPB1, MOB1B, KCTD6, ENTPD8, M1AP, GPR160, LRRC42, BPNT2, CDO1, ACSL5, BMP10, CFAP300, ANGPTL5, WFDC11, ACAA2, VCAN, BPIFB2, H4C8, RAB41, TDRKH,
AFAP1L1, ODAPH, CARTPT, ITPRID2, GLOD5, EFNB3, AZI2, DIPK2A, WASF1, NYAP2, RIIAD1, LYLDT1, NTNG1, IFNG, MITD1, SOST, CCDC81, ARAF, NOX4, SLC9C2, PAMR1, ZNF2, MAGEB16, EFHC2, BPIFA1,
CCDC82, GAB4, PITHD1, ZNF740, ZNFX1, BMPER, CCDC138, ARHGEF10L, FAM163A, TENT5C, GABRB1, HOPX, HEPHL1, HSD17B6, TMEM87B, TBC1D30, PCCB, BAZ1A, DCAF8L1, HPX, FBXO34, ALOX15B, IL38, REPS1, EMP2,
ITGB6, CCL14, HMGCS2, TTPA, TSPAN7, LRRK2, MSL2, DEFB123, COL12A1, C17orf78, FUT3, GALNT17, MLEC, MTA3, MOSPD1, GKN2, FUT4, CPB2, BGN, CFAP97, CABYR, PRM1, EPHA5, TMEM176A, GRHL3,
SLC13A3, MDGA2, CPNE2, PSG3, MGAT4A, LGI2, MYO7A, THY1, PLSCR4, BBS12, ANKRD45, LRRC8B, AMIGO3, TMEM47, SP7, H4C13, IFI44, SLC35E1, SLC47A1, DEFB126, GLT6D1, MTAP, DHRS12, ADAM32, ZNF320,
MAP1B, EEIG1, RPGR, ALDH7A1, BABAM1, ASIC1, CHP1, RBM46, PDGFRL, CATSPERB, GLRB, ZNF821, IL1RAPL1, NPAS2, VNN2, PTPRN, EDF1, TFEB, C9orf50, UBASH3A, TBK1, FBXO41, LCK, APOBEC1, CAPNS2,
LTF, RPL39L, PLA2G12A, TBC1D26, GSTM3, ZNF224, BAZ2B, RWDD3, CXCR6, SPAG6, TNFSF11, AJM1, NTRK3, CDH8, NEUROD2, VKORC1, PRELP, ASB17, SANBR, HTR4, RCN1, SH3GLB1, PLCD4, PRKAG1, GPR173,
CAPRIN1, SESN3, GALNTL6, CILK1, ESYT3, GUCA2B, ZFAND1, NELL2, FAM170A, GRB10, RTN4R, SMCO2, CMC2, COPRS, LYZL6, NR1I2, NMS, TET3, CNPY3, RNASE4, SKAP2, EPHX2, TPPP2, FIGLA, MTTP,
GADL1, PDYN, MOGS, FAM81B, STARD4, CD180, DEFB124, VTCN1, SUN3, USP11, ADGRB2, SLC9A4, H3C7, LIX1L, KCNJ10, MAGEB3, OOEP, TMEM167B, RTL9, FMNL1, FCGR2A, S100A10, CLU, CRHR2, KCNIP3,
SFTPB, SNX30, EBF4, STAP1, VAMP2, SLC35A3, DLX4, TNFRSF10D, SUN5, VAMP5, MVP, SPMAP1, LRIT1, TMEM132E, GCAT, MDFI, TCEAL4, RAG2, HAO2, CAT, IGSF3, CETP, AFG1L, CHRNA6, TMT1A,
KRT3, FAS, LRRC19, SHISA6, LCA5L, ZNF648, AOAH, MORF4L2, SSTR1, N4BP2, SETD6, TARBP2, ATG3, ALG6, CCL20, LIN7A, SOX14, CADM3, FNDC5, MISO1, SGIP1, KRT72, PIGK, PTP4A1, LIG3,
SLC9A9, ZDHHC9, BLVRA, FPGT, HOXD10, MYLK3, CHMP4A, CLN3, LRRC4C, ABRACL, HPCAL4, PRSS23, SARDH, ZNF423, ARSK, SELP, CFDP1, IL2RA, HOXC8, CERCAM, PTPN5, STAMBPL1, CABS1, SLFN14, HSF2,
PRICKLE1, SLC25A30, ABCC12, INSRR, AMER3, TRAT1, RNASE1, ATP8A1, SLC1A7, REG3A, AKAP9, NGF, OPTN, STPG4, SAMD9L, RABAC1, LNP1, IRX6, PCDHB11, KCNV1, GPA33, FTHL17, TNMD, SLC9C1, NIPAL2,
IVD, ZNF219, TCF7L1, GNAO1, CHRNB2, KBTBD7, RNF2, SLC22A10, UGT2B4, MDK, SOAT2, CCDC51, ADAMTS20, CCN2, CCL2, RAB33B, CRHR1, USP3, KCNJ9, YBX2, MPV17, RNF144B, CYP19A1, SLC28A3, ACVR2A,
CD48, MYBPH, DKK4, RIMS1, EVPLL, CWH43, HSP90AA1, HEATR9, RNF114, TTC39A, TYRO3, SLC22A15, OCSTAMP, RPS6KA6, LRRC25, DSC1, ZC3H12B, MYO15A, DDR2, UNC13B, NEK1, INKA2, FBXO39, HFE, SEMA4C,
SELE, CYP26B1, MTUS2, LMNTD1, LAMB4, LRRC75B, PRPH2, SHC1, KCTD9, POR, ZNF334, LYG2, VCAM1, NPAS3, ARRDC2, ABTB1, NSRP1, SPIN1, NEURL4, CGAS, TRIM68, STX8, IQCF2, HFM1, SPATS2L,
IQSEC1, PREX2, SYNPR, SYTL5, ARSB, MPZL3, ANKRD6, ACTR1B, DIPK1A, FABP1, PRKD2, REG1B, ZCCHC13, CTAGE1, BTBD7, ZRANB3, PROKR2, LRMDA, PRUNE1, GALR3, ASPHD2, PREP, TIPE2, INTS13, USB1,
MYO1D, PSME3IP1, GBP2, GRAMD2B, GDPD1, DUSP23, S100A6, RTL6, ZIC3, HYI, C12orf60, GSTM2, RANBP9, FBXO4, TIMM17A, BCAN, NLRC5, NR1H2, POLR2M, NSMCE4A, ADGRL3, ANAPC13, SCN11A, RNASE6, ARPC1B,
MED12L, USP18, CMTM7, HOXC9, EGFR, TM9SF1, SLC9B2, ZDHHC1, NEK2, SRC, NEXMIF, KCND3, HACL1, CITED1, MYPOP, FBXL20, DCLK3, CHMP4C, SIPA1, FAM194C, XYLT1, ALDOC, ZNF791, ADCY7, PSAP,
KYAT3, SIGLEC11, IL17F, LRFN5, ALX3, ADRA2C, VSIG2, FREM2, ZFAND5, ACP2, SYT10, CLCA2, IKZF4, ARID5A, C6orf120, LANCL2, RLIG1, LTK, NGLY1, DEUP1, FAM163B, GJA1, KCNQ5, CFAP210, LRRC39,
CHCHD5, OGFRL1, RELT, EREG, SPECC1L, TGM4, MIX23, TAS2R9, HMGCLL1, BET1, SSX5, DDIT4L, CYP51A1, H4C5, IDH3G, ANKRD34B, MSL1, STAG1, PRADC1, DCD, COX6A2, LIX1, SERINC4, CGN, RAG1,
DCAF4L2, CYLD, IMMP1L, EPB41L5, TREX1, PKHD1L1, ITFG1, AGR2, EIF2AK3, SERPINB2, TRIM31, CHRNB1, H3C4, PGLYRP2, LAD1, TMEM127, CLIC5, RASL10B, SYPL2, PEX11B, YIPF7, PMFBP1, CCL8, TEAD1, HIC1,
TBC1D8, LNPEP, MOB1A, GPR137C, DCDC1, MPP2, NXPE1, IL36G, MYBPC3, SSX7, IQSEC2, MIPOL1, MEGF10, SH2D4A, EXT1, CCDC70, CDH10, DDX19A, BCL6B, CPNE6, GARNL3, PDE8B, RP2, SLC35G2, PMEL,
SRGN, RPGRIP1, HELT, APEX1, FUNDC1, HSD3B7, TIPARP, ABHD15, AXDND1, CDC42EP5, FAM171A1, PTPN3, GGT5, MSH4, CCKAR, CCP110, MARK2, SERPINB10, H3C2, YAP1, RAB5A, KCNIP4, RECQL5, ETV3, CHRDL1,
PNPLA8, TYR, FANCD2OS, CCDC90B, NIPBL, RAPGEF3, NPL, TMEM171, BPIFB4, OTUD7A, ABRAXAS2, RRAD, KRABD5, PTCD2, PIK3CG, SERPINB13, VPS4A, MTERF3, COX7B2, H2BC10, TPBG, CHI3L2, STARD7, PERP, ALCAM,
RGCC, GRPEL2, GTF2A1L, INTS10, ANP32D, CAPN3, C18ORF21, TGM7, ADK, METTL18, RASGRF2, AARSD1, LYSMD1, METTL9, SLC4A5, EPS8L3, RETSAT, SNX11, ENDOD1, ORC2, CHIA, CTSS, TRIM3, LRRC30, BIRC2,
LRIG3, OMG, PPP1CC, SH3BGRL3, RBP3, ASCC3, PPM1H, PTGDR, CCDC73, CIMIP5

Link: https://depmap.org/portal/cell_line/ACH-002212
